Organism: Mus musculus
Source: Mouse Genome Informatics, Mammalian Phenotype annotations of single-gene genotypes
Further genes annotated only to more specific terms: 1518

Genes whose perturbation gives this phenotype (94):
- Acp5 (acid phosphatase 5, tartrate resistant): Acp5<tm1Ahdm>/Acp5<+> PMID:8898228
- Adamtsl2 (ADAMTS-like 2): Adamtsl2<stb>/Adamtsl2<stb> PMID:5713631
- Axin1 (axin 1): Axin1<Fu>/Axin1<+> PMID:17246824; Axin1<Fu>/Axin1<Fu> PMID:17246824
- Bmp7 (bone morphogenetic protein 7): Bmp7<tm1Rob>/Bmp7<tm1Rob> PMID:7590254
- Bpnt2 (3'(2'), 5'-bisphosphate nucleotidase 2): Bpnt2<Gt(KST245)Byg>/Bpnt2<Gt(KST245)Byg> PMID:18539921
- Brca2 (breast cancer 2, early onset): Brca2<tm1Cam>/Brca2<tm1Cam> PMID:9537225
- Cacna1s (calcium channel, voltage-dependent, L type, alpha 1S subunit): Cacna1s<mdg>/Cacna1s<mdg> PMID:14300095
- can (cartilage anomaly): can/can PMID:5548212
- Cbfb (core binding factor beta): Cbfb<tm2.1Spe>/Cbfb<tm2.1Spe> PMID:16940420; Cbfb<tm1Spe>/Cbfb<tm2.1Spe> PMID:16940420
- Ccd (cleidocranial dysplasia): Ccd/Ccd<+> PMID:8270769
- Ccn2 (cellular communication network factor 2): Ccn2<tm1Kml>/Ccn2<tm1Kml> PMID:12736220
- Cdo1 (cysteine dioxygenase 1, cytosolic): Cdo1<tm1.1Mhst>/Cdo1<tm1.1Mhst> PMID:21693692
- Chsy1 (chondroitin sulfate synthase 1): Chsy1<tm1Lex>/Chsy1<tm1Lex> PMID:22280990
- Col2a1 (collagen, type II, alpha 1): Col2a1<tm1(SOX9)Crm>/Col2a1<+> PMID:15132997
- cy (crinkly tail): cy/cy PMID:536693
- Derl2 (Der1-like domain family, member 2): Derl2<tm1.2Hpl>/Derl2<tm1.2Hpl> PMID:21220515
- Dhrs3 (dehydrogenase/reductase 3): Dhrs3<tm1Lex>/Dhrs3<tm1Lex> PMID:24005908
- Dll1 (delta like canonical Notch ligand 1): Dll1<tm1Gos>/Dll1<tm2Gos> PMID:17194759
- Dll3 (delta like canonical Notch ligand 3): Dll3<oma>/Dll3<oma> PMID:15153675
- dm (diminutive): dm/dm
- dup (dumpy-Oda): dup/dup
- Dym (dymeclin): Dym<Gt(GTR1.3)1Rul>/Dym<Gt(GTR1.3)1Rul> PMID:18852472
- Eif2ak3 (eukaryotic translation initiation factor 2 alpha kinase 3): Eif2ak3<tm1Drc>/Eif2ak3<tm1Drc> PMID:11997520
- En1 (engrailed 1): En1<tm1Alj>/En1<tm1Alj> PMID:7925010
- Enpp1 (ectonucleotide pyrophosphatase/phosphodiesterase 1): Enpp1<ttw>/Enpp1<ttw> PMID:7344126
- Fgf18 (fibroblast growth factor 18): Fgf18<tm1Dor>/Fgf18<tm1Dor> PMID:11937493
- Fgf23 (fibroblast growth factor 23): Fgf23<tm1Blan>/Fgf23<tm1Blan> PMID:15579309
- Fgfr1 (fibroblast growth factor receptor 1): Fgfr1<tm1Cxd>/Fgfr1<tm1Cxd> PMID:10191046; Fgfr1<tm2Jrt>/Fgfr1<tm2Jrt> PMID:9694798; Fgfr1<tm1Jrt>/Fgfr1<tm2Jrt> PMID:9694798; 6 more
- Fgfr2 (fibroblast growth factor receptor 2): Fgfr2<tm4Lni>/Fgfr2<tm4Lni> PMID:15316116
- Fgfr3 (fibroblast growth factor receptor 3): Fgfr3<tm1Dor>/Fgfr3<tm1Dor> PMID:8630492; Fgfr3<tm1Led>/Fgfr3<tm1Led> PMID:8601314; Fgfr3<tm1Dor>/Fgfr3<tm1Dor> PMID:14751559; 1 more
- Foxc1 (forkhead box C1): Foxc1<ch>/Foxc1<ch>
- Gdf11 (growth differentiation factor 11): Gdf11<tm1Sjl>/Gdf11<tm1Sjl> PMID:10391213; Gdf11<tm1Sjl>/Gdf11<+> PMID:10391213; Gdf11<tm1Sjl>/Gdf11<tm1Sjl> PMID:24019467
- Gli3 (GLI-Kruppel family member GLI3): Gli3<Xt>/Gli3<Xt> PMID:6049666
- Gusb (glucuronidase, beta): Gusb<tm4Sly>/Gusb<tm4Sly> PMID:12700165
- Hells (helicase, lymphoid specific): Hells<tm1Rarc>/Hells<tm1Rarc> PMID:15105378
- Hoxa10 (homeobox A10): Hoxa10<tm1Ipc>/Hoxa10<tm1Ipc> PMID:7667266; Hoxa10<tm1Ipc>/Hoxa10<+> PMID:7667266
- Hoxc13 (homeobox C13): Hoxc13<tm1Mrc>/Hoxc13<tm1Mrc> PMID:9420327; Hoxc13<tm2Mrc>/Hoxc13<tm2Mrc> PMID:9420327; Hoxc13<tm1Mrc>/Hoxc13<+> PMID:9420327; 1 more
- Hoxc8 (homeobox C8): Hoxc8<tm1Phb>/Hoxc8<tm1Phb> PMID:1348969
- Idua (iduronidase, alpha-L): Idua<tm1Clk>/Idua<tm1Clk> PMID:9660052
- Ihh (Indian hedgehog): Ihh<tm1Amc>/Ihh<tm1Amc> PMID:10465785
- Kdm6b (KDM1 lysine (K)-specific demethylase 6B): Kdm6b<tm1.1Cdcn>/Kdm6b<tm1.1Cdcn> PMID:25587042
- kkt (kyphoscoliosis kinked tail): kkt/kkt PMID:10656775
- Lfng (LFNG O-fucosylpeptide 3-beta-N-acetylglucosaminyltransferase): Lfng<tm1Rjo>/Lfng<tm1Rjo> PMID:9690473
- Lmna (lamin A): Lmna<tm3Lgf>/Lmna<tm3Lgf> PMID:21088111
- Mdfi (MyoD family inhibitor): Mdfi<tm1Krt>/Mdfi<tm1Krt> PMID:9799236
- Mesp2 (mesoderm posterior 2): Mesp2<tm2(Mesp1)Ysa>/Mesp2<tm2(Mesp1)Ysa> PMID:9739106
- Mmp14 (matrix metallopeptidase 14 (membrane-inserted)): Mmp14<tm1Ktry>/Mmp14<tm1Ktry> PMID:10737763
- Msx2 (msh homeobox 2): Msx2<tm1Rilm>/Msx2<tm1Rilm> PMID:10742104
- Mta2 (metastasis-associated gene family, member 2): Mta2<tm1.1Yzha>/Mta2<tm1.1Yzha> PMID:18353770
- Mtf2 (metal response element binding transcription factor 2): Mtf2<Gt(U3Betageo)1Ruiz>/Mtf2<Gt(U3Betageo)1Ruiz> PMID:21059868
- Mv (malformed vertebrae): Mv/Mv<+> PMID:1180391; Mv/Mv PMID:1180391
- Nell1 (NEL-like 1): Nell1<l7R6-6R>/Nell1<l7R6-6R> PMID:16537572
- Nkx3-2 (NK3 homeobox 2): Nkx3-2<tm1Bobh>/Nkx3-2<tm1Bobh> PMID:10449756; Nkx3-2<tm1Tno>/Nkx3-2<tm1Tno> PMID:10886375
- Nog (noggin): Nog<tm1Amc>/Nog<tm1Amc> PMID:9585504; Nog<tm1Amc>/Nog<+> PMID:16598734; Nog<tm1Amc>/Nog<tm1Amc> PMID:16712836
- Npr2 (natriuretic peptide receptor 2): Npr2<cn>/Npr2<cn> PMID:5713631
- Npr3 (natriuretic peptide receptor 3): Npr3<lgj>/Npr3<lgj> PMID:10468599; Npr3<lgj-2J>/Npr3<lgj-2J> PMID:10468599; Npr3<stri>/Npr3<stri> PMID:10468599; 1 more
- Pbx1 (pre B cell leukemia homeobox 1): Pbx1<tm1Mlc>/Pbx1<tm1Mlc> PMID:11566859
- Pcgf2 (polycomb group ring finger 2): Pcgf2<tm1Hko>/Pcgf2<tm1Hko> PMID:8625838
- Pds5b (PDS5 cohesin associated factor B): Pds5b<tm1Jmi>/Pds5b<tm1Jmi> PMID:17652350
- Phc2 (polyhomeotic 2): Phc2<tm1Hko>/Phc2<tm1Hko> PMID:16024804
- Psen1 (presenilin 1): Psen1<tm1Pcw>/Psen1<tm1Pcw> PMID:9153393; Psen1<tm1Shn>/Psen1<tm1Shn> PMID:9160754; Psen1<tm1Psgh>/Psen1<tm1Psgh> PMID:10962005; 1 more
- Psip1 (PC4 and SFRS1 interacting protein 1): Psip1<Gt(betageo)1Hgs>/Psip1<Gt(betageo)1Hgs> PMID:16980622
- Pthlh (parathyroid hormone-like peptide): Pthlh<tm1Hmk>/Pthlh<tm1Hmk> PMID:8314082; Pthlh<tm1Fbe>/Pthlh<tm1Fbe> PMID:14751559
- Rab23 (RAB23, member RAS oncogene family): Rab23<opb>/Rab23<opb> PMID:7720556
- Rai1 (retinoic acid induced 1): Rai1<tm1Jrl>/Rai1<tm1Jrl> PMID:15746153
- Rarg (retinoic acid receptor, gamma): Rarg<tm1Ipc>/Rarg<tm1Ipc> PMID:8388780
- Rf (rib fusion): Rf/Rf
- Ror2 (receptor tyrosine kinase-like orphan receptor 2): Ror2<tm1Anec>/Ror2<tm1Anec> PMID:18353862
- Rxra (retinoid X receptor alpha): Rxra<tm3Ipc>/Rxra<tm3Ipc> PMID:11493527
- Ryr1 (ryanodine receptor 1, skeletal muscle): Ryr1<tm1Tno>/Ryr1<tm1Tno> PMID:7515481
- sc (screwtail): sc/sc
- Scs: Scs/Scs; Scs/+
- Sfn (stratifin): Sfn<Er>/Sfn<Er> PMID:479550
- Shh (sonic hedgehog signaling molecule): Shh<tm1Chg>/Shh<tm1Chg> PMID:8837770
- skax1: skax1/skax1 PMID:12955145
- skax15: skax15/skax15
- skax16: skax16/skax16
- Slc30a5 (solute carrier family 30 (zinc transporter), member 5): Slc30a5<tm1Ynak>/Slc30a5<tm1Ynak> PMID:12095919
- Smarcad1 (SNF2 related chromatin remodeling ATPase with DExD box 1): Smarcad1<tm1Gos>/Smarcad1<tm1Gos> PMID:10415348; Smarcad1<tm1Gos>/Smarcad1<+> PMID:10415348
- Sp7 (Sp7 transcription factor 7): Sp7<tm1Crm>/Sp7<tm1Crm> PMID:11792318
- sy (shaker-with-syndactylism deletion region): sy/sy
- Tacc3 (transforming, acidic coiled-coil containing protein 3): Tacc3<tm1Tno>/Tacc3<tm1Tno> PMID:17359303
- Tbx18 (T-box18): Tbx18<tm1.1Mwmy>/Tbx18<tm1.1Mwmy> PMID:24016759
- Tcf15 (transcription factor 15): Tcf15<tm1Eno>/Tcf15<tm1Eno> PMID:8955271
- Tfap2a (transcription factor AP-2, alpha): Tfap2a<tm1Jae>/Tfap2a<tm1Jae> PMID:8622765
- Tgfbr3 (transforming growth factor, beta receptor III): Tgfbr3<tm1Stv>/Tgfbr3<tm1Stv> PMID:12773577
- Tl (brachyury-like): Tl/Tl<+>
- Tmem132a (transmembrane protein 132A): Tmem132a<tm1a(KOMP)Wtsi>/Tmem132a<tm1a(KOMP)Wtsi> PMID:39385148
- Tshz1 (teashirt zinc finger family member 1): Tshz1<tm1Core>/Tshz1<tm1Core> PMID:17586487
- Uncx (UNC homeobox): Uncx<tm1Akis>/Uncx<tm1Akis> PMID:10804169; Uncx<tm1Pgr>/Uncx<tm1Pgr> PMID:10804168
- Wfikkn1 (WAP, FS, Ig, KU, and NTR-containing protein 1): Wfikkn1<tm1.1Sjl>/Wfikkn1<tm1.1Sjl> PMID:24019467
- Zbtb16 (zinc finger and BTB domain containing 16): Zbtb16<tm1Ppp>/Zbtb16<tm1Ppp> PMID:10835630
- Zic3 (zinc finger protein of the cerebellum 3): Zic3<tm1Bca>/Zic3<tm1Bca> PMID:11959836; Zic3<tm1Bca>/Y PMID:11959836; Zic3<tm1Bca>/Zic3<+> PMID:11959836
- Zmpste24 (zinc metallopeptidase, STE24): Zmpste24<tm1Sgy>/Zmpste24<tm1Sgy> PMID:12235369

Phenotype: abnormal axial skeleton morphology
any structural anomaly of the articulated bones of the cranium and vertebral column
Identifier: MP:0002114
Parent terms: is a abnormal skeleton morphology
Child terms with annotated genes: axial skeleton hypoplasia (4); abnormal craniofacial bone morphology (934); abnormal thoracic cage morphology (494); abnormal vertebral column morphology (851)
